Relations of Homo sapiens ZNF302 in curated interaction databases, through Pathway Commons

ZNF302 interacts with APP (IntAct) [PMID 31413325, 35914814]; AR (BIND) [PMID 16137620]; ATF2 (BIND) [PMID 15546613]; BLVRA (BIND) [PMID 16137620]; CAND1 (IntAct/BioGRID) [PMID 21145461]; CARM1 (BIND) [PMID 16137620]; CBX5 (IntAct/BioGRID) [PMID 20562864]; CDC6 (BIND) [PMID 16109380]; CEP70 (IntAct/BioGRID) [PMID 25416956, 31515488]; CLDN11 (BIND) [PMID 15924147]; CLIC1 (IntAct/BioGRID) [PMID 21988832]; COPS5 (IntAct/BioGRID) [PMID 21145461]; CREBBP (BIND) [PMID 15829968]; CTNNB1 (BIND) [PMID 15829968]; CUL3 (BioGRID) [PMID 35563538]; DMC1 (IntAct/BioGRID) [PMID 28514442, 33961781]; E2F4 (BIND) [PMID 11799067, 15525513, 15782160]; EP300 (BIND) [PMID 16137620]; EPHA1 (IntAct) [PMID 31413325]; GFAP (IntAct) [PMID 32814053]; HGS (BioGRID) [PMID 19019082]; HMGA1 (BIND) [PMID 15924147]; HNF4A (BIND) [PMID 14988562]; HTT (IntAct) [PMID 32814053]; JPH3 (IntAct) [PMID 32814053].
ZNF302 interacts with JUN (BIND) [PMID 15546613]; KAT5 (BIND) [PMID 15829968]; KRTAP10-6 (IntAct/BioGRID) [PMID 32296183]; MBD3 (BIND) [PMID 14633992]; MCM5 (BIND) [PMID 16109380]; MECP2 (BIND) [PMID 14633992]; MED1 (BIND) [PMID 16137620]; NCOA1 (BIND) [PMID 16137620]; NCOA2 (BIND) [PMID 16137620]; NCOA3 (BIND) [PMID 16137620]; NEFL (IntAct) [PMID 32814053]; NUP210 (IntAct/BioGRID) [PMID 30021884]; OPTN (IntAct/BioGRID) [PMID 23414517, 32814053]; ORC1 (BIND) [PMID 16109380]; ORC2 (BIND) [PMID 15910003, 16109380]; ORC4 (BIND) [PMID 16109380]; POLR2A (BIND) [PMID 15899964]; RBL2 (BIND) [PMID 15525513]; RBM11 (IntAct) [PMID 35914814]; RFPL4B (IntAct/BioGRID) [PMID 28514442, 33961781]; RNF11 (IntAct) [PMID 32814053]; RUVBL1 (BIND) [PMID 15829968]; SERPINB13 (BIND) [PMID 15829968]; SH3GLB2 (BioGRID) [PMID 33961781]; SMARCAD1 (BioGRID) [PMID 21549307].
ZNF302 interacts with SP1 (BIND) [PMID 15838506]; TAF1 (BIND) [PMID 15899964, 15988478]; TBP (BIND) [PMID 16137620]; TMEM25 (IntAct/BioGRID) [PMID 26186194, 28514442, 33961781]; TP53 (BIND/BioGRID) [PMID 16009130, 18307271]; TP73 (BIND) [PMID 15893728]; TRIM28 (BioGRID) [PMID 33961781, 35271311]; TRIM55 (IntAct/BioGRID) [PMID 31391242]; TRIM63 (BioGRID) [PMID 31391242]; VWCE (IntAct/BioGRID) [PMID 28514442, 33961781]; WFS1 (IntAct) [PMID 32814053]; XRCC5 (BIND) [PMID 15910003].